Organism: Drosophila melanogaster
Source: Gene Ontology annotations
Aspect: biological process
Evidence codes: IBA biological aspect of ancestor

Genes annotated directly (1):
- eRF1 (eukaryotic translation release factor 1): involved in, IBA

GO term: cytoplasmic translational termination
The process resulting in the release of a polypeptide chain from the ribosome in the cytoplasm, usually in response to a termination codon.
Identifier: GO:0002184
Parent terms: is a translational termination; part of cytoplasmic translation
